Organism: Homo sapiens
Source: Gene Ontology annotations
Aspect: molecular function
Evidence codes: IBA biological aspect of ancestor; IC inferred by curator; IDA direct assay; IEA electronic annotation; IMP mutant phenotype; IPI physical interaction; ISS sequence or structural similarity; NAS non-traceable author statement; TAS traceable author statement

Genes annotated directly (71):
- ACHE (acetylcholinesterase (Yt blood group)): enables, TAS PMID:11283752
- ADRB2 (adrenoceptor beta 2): enables, IDA (has input ComplexPortal:CPX-1070) PMID:20395454
- AGER (advanced glycosylation end-product specific receptor): enables, TAS (part of regulation of synaptic plasticity) PMID:15457210; NAS PMID:18367618; IPI with APP PMID:22406537; IPI with APP PMID:23973487; 2 more
- APBB1 (amyloid beta precursor protein binding family B member 1): enables, IEA; IBA
- APBB2 (amyloid beta precursor protein binding family B member 2): enables, IEA; IBA
- APBB3 (amyloid beta precursor protein binding family B member 3): enables, IEA; IBA
- APOA1 (apolipoprotein A1): enables, IDA PMID:11297421; IPI with APP (occurs in high-density lipoprotein particle) PMID:9211985
- APOE (apolipoprotein E): enables, IDA PMID:11305869; IPI with APP, APP (occurs in cerebrospinal fluid) PMID:22138302; IDA (has input APP) PMID:25207746; IDA (has input amyloid-beta polypeptide 40) PMID:8089103; 2 more
- ATP1A3 (ATPase Na+/K+ transporting subunit alpha 3): enables, IDA (occurs in hippocampal neuron; happens during fully formed stage; occurs in cerebellar neuron; happens during fully formed stage) PMID:26224839; TAS PMID:26871627
- BACE1 (beta-secretase 1): enables, IPI with APP (occurs in nuclear envelope lumen) PMID:16407538
- BCHE (butyrylcholinesterase): enables, NAS PMID:11569538
- C1QA (complement C1q A chain): enables, TAS PMID:15269255
- CACNA1A (calcium voltage-gated channel subunit alpha1 A): enables, IC PMID:23376566
- CACNA1B (calcium voltage-gated channel subunit alpha1 B): enables, IC PMID:23376566
- CALCR (calcitonin receptor): enables, IDA PMID:22500019
- CD36 (CD36 molecule (CD36 blood group)): enables, IC PMID:20037584; TAS PMID:20037584; IDA (has input ComplexPortal:CPX-1120) PMID:29518356
- CD74 (CD74 molecule): enables, IPI with APP PMID:19849849
- CHRNA7 (cholinergic receptor nicotinic alpha 7 subunit): enables, IPI with APP PMID:10681545
- CLSTN1 (calsyntenin 1): enables, IDA PMID:17332754
- CLU (clusterin): enables, IDA (has input ComplexPortal:CPX-1180) PMID:22179788; IPI with APP PMID:23106396; IPI with APP PMID:9228033
- COL25A1 (collagen type XXV alpha 1 chain): enables, IDA PMID:11927537; IDA PMID:15215182; IDA PMID:15522881; IDA PMID:15615705; 1 more
- CRYAB (crystallin alpha B): enables, IPI with APP PMID:23106396
- CST3 (cystatin C): enables, IPI with APP PMID:18026102
- EPHA4 (EPH receptor A4): enables, TAS PMID:26871627
- EPHB2 (EPH receptor B2): enables, TAS PMID:26871627; ISS; IEA
- FCGR2B (Fc gamma receptor IIb): enables, IPI with APP PMID:23921129; TAS PMID:26871627
- FPR2 (formyl peptide receptor 2): enables, IPI with APP (occurs in microglial cell) PMID:11316806; ISS
- FZD4 (frizzled class receptor 4): enables, IPI with amyloid-beta polypeptide 40 PMID:18234671; IPI with APP PMID:18234671
- FZD5 (frizzled class receptor 5): enables, IPI with amyloid-beta polypeptide 40 PMID:18234671; IPI with APP PMID:18234671; TAS PMID:24449494
- GRIA1 (glutamate ionotropic receptor AMPA type subunit 1): enables, ISS (occurs in hippocampal neuron); IEA
- GRIA2 (glutamate ionotropic receptor AMPA type subunit 2): enables, NAS (occurs in dendritic spine) PMID:20032460; ISS (occurs in hippocampal neuron; occurs in external side of plasma membrane)
- GRIA3 (glutamate ionotropic receptor AMPA type subunit 3): enables, ISS (occurs in hippocampal neuron; occurs in external side of plasma membrane)
- GRIA4 (glutamate ionotropic receptor AMPA type subunit 4): enables, NAS PMID:26719327
- GRIN1 (glutamate ionotropic receptor NMDA type subunit 1): enables, ISS (occurs in synaptic membrane; occurs in forebrain; positively regulates calcium ion transport into cytosol; occurs in synaptic membrane; occurs in forebrain)
- GRIN2A (glutamate ionotropic receptor NMDA type subunit 2A): enables, TAS PMID:26719327
- GRIN2B (glutamate ionotropic receptor NMDA type subunit 2B): enables, NAS PMID:26719327
- GSAP (gamma-secretase activating protein): enables, IDA PMID:20811458
- HSPG2 (heparan sulfate proteoglycan 2): enables, IC (has input APP; occurs in hypothalamus; occurs in neuron; has input APP; occurs in hypothalamus) PMID:21289173
- IAPP (islet amyloid polypeptide): enables, TAS PMID:22500019
- INSR (insulin receptor): enables, IPI with APP (part of insulin receptor signaling pathway) PMID:19406747
- ITGA2 (integrin subunit alpha 2): enables, ISS (occurs in epithelial cell; occurs in external side of plasma membrane); IEA
- ITGAM (integrin subunit alpha M): enables, IC
- ITGB2 (integrin subunit beta 2): enables, ISS (occurs in microglial cell; part of cell-substrate adhesion); IBA
- ITM2B (integral membrane protein 2B): enables, IPI with APP PMID:19849849; IBA
- ITM2C (integral membrane protein 2C): enables, IPI with APP PMID:19849849; IBA
- LDLR (low density lipoprotein receptor): enables, ISS; IEA
- LDLRAP1 (low density lipoprotein receptor adaptor protein 1): enables, IPI with APP PMID:12805363; IEA
- LILRB2 (leukocyte immunoglobulin like receptor B2): enables, IMP (has input ComplexPortal:CPX-1134) PMID:24052308; TAS PMID:26871627
- LRP1 (LDL receptor related protein 1): enables, IC
- LRPAP1 (LDL receptor related protein associated protein 1): enables, TAS PMID:22383525
- MAPK8IP2 (mitogen-activated protein kinase 8 interacting protein 2): enables, NAS PMID:12023290
- MARCO (macrophage receptor with collagenous structure): enables, ISS (occurs in astrocyte; occurs in brain); IEA
- MSR1 (macrophage scavenger receptor 1): enables, ISS (occurs in microglial cell); IBA; IEA
- NGFR (nerve growth factor receptor): enables, TAS PMID:26871627
- NLGN1 (neuroligin 1): enables, NAS PMID:21838267
- PFDN1 (prefoldin subunit 1): enables, IDA PMID:23614719
- PFDN2 (prefoldin subunit 2): enables, IDA PMID:23614719
- PFDN4 (prefoldin subunit 4): enables, IDA PMID:23614719
- PFDN5 (prefoldin subunit 5): enables, IDA PMID:23614719
- PFDN6 (prefoldin subunit 6): enables, IDA PMID:23614719
- PGRMC1 (progesterone receptor membrane component 1): enables, TAS PMID:26871627
- PICALM (phosphatidylinositol binding clathrin assembly protein): enables, IC
- PRNP (prion protein (Kanno blood group)): enables, TAS PMID:21593310; IPI with amyloid-beta polypeptide 42 (positively regulates peptidyl-tyrosine phosphorylation) PMID:22820466; IDA PMID:24012003; TAS PMID:26871627; 2 more
- RAMP3 (receptor activity modifying protein 3): enables, IC PMID:22500019
- SORL1 (sortilin related receptor 1): enables, IPI with APP (occurs in nuclear envelope lumen) PMID:16407538; IDA PMID:24523320
- TGFB2 (transforming growth factor beta 2): enables, IDA PMID:16227582
- TLR2 (toll like receptor 2): enables, IDA (occurs in microglial cell) PMID:22198949; ISS (occurs in microglial cell)
- TLR4 (toll like receptor 4): enables, IC PMID:20037584
- TLR6 (toll like receptor 6): enables, IC PMID:20037584
- TREM2 (triggering receptor expressed on myeloid cells 2): enables, IPI with APP PMID:29518356
- VBP1 (VHL binding protein 1): enables, IDA PMID:23614719

Genes annotated directly: enables, IBA (4):
APBA1, APBA2, APBA3, ITM2A

Genes annotated directly: enables, IEA (8):
DLGAP3, FBXO2, GPRASP2, IDE, LDLRAD3, PCSK1N, SCARB1, TM2D1

Shown not to apply (4):
- KIR3DL1 (killer cell immunoglobulin like receptor, three Ig domains and long cytoplasmic tail 1): enables, IDA PMID:24052308
- FZD6 (frizzled class receptor 6): enables, NAS PMID:18234671
- LILRB1 (leukocyte immunoglobulin like receptor B1): enables, IDA PMID:24052308
- LILRB3 (leukocyte immunoglobulin like receptor B3): enables, IDA PMID:24052308

Complexes and other annotated entities (3):
- Amylin receptor 3 complex: enables, IC PMID:22500019; TAS PMID:26719327
- Integrin alpha2-beta1 complex: enables, NAS PMID:21126803
- Integrin alphaM-beta2 complex: enables, TAS PMID:26719327

GO term: amyloid-beta binding
Binding to an amyloid-beta peptide/protein.
Identifier: GO:0001540
Synonyms: beta-amyloid binding
Parent terms: is a peptide binding
